RNA-binding protein and cell line: PPIG HepG2 (part 2 of 2)
Species: Homo sapiens
Database: ENCODE eCLIP, as collected in the RBP Gene Set Collection v1.0
Content: genes whose RNA carries reproducible eCLIP peaks of the protein in the named cell line

Bound RNAs, continued:
PRR14, UBE2F-SCLY, GNL3, MRPS31, SLC5A9, GPT2, METTL17, RNF44, ICE2, COPE, LUC7L, ZC3H13, CLASRP, SH2B1, ITM2B, GATD1, GNB2, MRPL42, SLC39A5, RAD52, KNSTRN, ZNF282, RIPOR1, NDC80, FIS1,
SRSF11, HS3ST3B1, TIMCC, AP1M1, DOCK4, POLD1, DGLUCY, PRRT1, SLC2A4, EFNA1, NFRKB, CIC, BRIP1, PKN1, ZFYVE19, TBCD, PIGL, SEC63, TNRC6B, SUPT6H, VPS54, SAMD1, TMEM214, IL17RC, RAB3GAP2,
RLF, ZNF431, PHF10, THADA, SEC11C, CDKN1A, TP53I13, LZTR1, SORBS3, MEF2A, CDC42BPG, TTC17, ATG16L1, DROSHA, NPRL3, NME4, BCS1L, PTCD3, BMP4, LRP8, TRIM35, RNVU1-14, ERLIN2, ZNF143, SLC27A1,
CASTOR3P, ROGDI, TSC1, MRFAP1L2, CRTC2, MTF2, DGKZ, AKAP8L, COL4A5, EPHX2, GTF2I, NPEPPS, PCBP1-AS1, ZMAT2, BTAF1, DGKD, LMF2, TBC1D9B, TIA1, UPF1, NISCH, OXA1L, BECN1, TNK2, NHERF2,
GMPS, PSMD1, FTX, GATC, EIF3G, SHROOM1, GAPDH, TBC1D9, DEPDC5, ZNF514, DOK6, DNAAF9, FAM193A, CORO1C, FUBP1, CLIP2, MAP3K9, DUT, SOX5, TUFM, FCHSD1, SLC25A36, OBSL1, EPB41L2, ARHGAP45,
TRIM66, HAL, ZNF493, POLM, STIMATE-MUSTN1, GPS1, ING1, ADAT2, NGLY1, ARF3, ANKRD16, C4BPB, CAPZB, BORCS8-MEF2B, FBXO17, SAPCD2, PSME3, SH3D19, MAD1L1, ALG5, STT3A, KIF13B, CD151, CMC2, WDR45,
PAXX, ZMYM2, PLK3, FN3K, C6orf136, PLCB1, AKT1, HJURP, VTI1A, MYO7A, PNPLA2, GTPBP6, ASTN2, MACROH2A1, CNOT8, RAPGEF6, IPO13, MELTF, XAB2, CCAR2, RTEL1-TNFRSF6B, C2orf42, TLE5, MRTFA, ARHGEF28,
STAG3L5P-PVRIG2P-PILRB, ZNF250, HSP90AB2P, TMEM131, YEATS2, ZNRF1, AMOTL2, TNFRSF10D, KMT2A, MMAB, RPE, CACNB4, GDI1, HGFAC, IFRD1, MIR6809, ACAD9, CREB3, POLG, FANCA, PCED1A, HM13, NBPF12, PPP1R10, SNTB2,
DCAF5, HBS1L, SPATA24, PTCHD4, HSPG2, KIZ, KPNB1, ING4, XRCC5, F5, SP3, ARHGAP27P1-BPTFP1-KPNA2P3, CEP83, TGFBI, WDR81, CDK6, TMEM63B, PNPO, DMAC2, REC8, BDP1, EPB41L5, EEFSEC, LIN28B, NCKAP5L,
SDR39U1, EPAS1, MIA2, CHD4, YTHDC1, AMT, ERLEC1, ARRDC1, ALDH7A1, MTCL2, SUPT5H, STC2, PRP4K, PKD1P6-NPIPP1, NOP53, NAPB, ZNF451, PKD2, RNASET2, NOS1AP, FBXO2, BBS4, XRN2, ANKRD54, BIN3,
RABL3, EPS15L1, ANTKMT, SUGP1, FNBP4, ITCH, CCT6A3P, ATAD2, LIN37, CACFD1, SPOUT1, SACM1L, ZNF37A, HSPA9, DCLRE1C, HSCB, MCM5, RANGAP1, FRA10AC1, CENPT, KAZALD1, PHKB, MIR6787, AIMP1, PMPCA,
HK2, SEPTIN9, NELFA, NOL3, MAPKAPK3, ADRM1, PROSER3, C1orf35, SPATS2, MTBP, BORCS7, MIER2, LLGL2, IMPDH2, TNFRSF19, HIRA, SMG9, PEDS1, HMBS, TMEM198B, CCNT2, NBPF26, PHAF1, LRP5, KDM5D,
NGEF, SSBP3, SVIL, PRKCA, SPC24, LGR5, ACAD10, CDKAL1, SARS1, FBXW4, NEK9, POGZ, TSPYL2, KCP, PCM1, SELENOS, TRIP10, ATF7, NCLN, C22orf39, RANBP9, SPTAN1, RBMS1, ITPR3, CDK5RAP2,
TGFBR2, TULP4, DPP9, FXR2, PPIL2, ARSA, STK36, RPH3AL, PRPSAP2, ABCG5, CHST15, FRAS1, BMS1, WDR43, KAT5, PMM1, NAA40, ST3GAL3, COPB2, PDPR, ZNF8, MYO1C, WWP1, CCDC134, INPP5D,
CAP2, OGFOD2, PSME2P2, DEF8, GPR35, INSIG2, CNNM3, IFRD2, DVL1, YARS1, TIAL1, PRR4, HIBCH, KLHL17, COL4A6, SNHG5, LARGE1, NUFIP2, STAP2, BUB1, AVL9, USP34, PICALM, NPIPB14P, SPAG5,
PRDM15, HELZ, NUP210, TCERG1, UBA1, TAFA5, SCAMP4, COL18A1, TECPR1, TRPC4AP, POLGARF, ACD, SRP72, MBTD1, NELFE, NAPRT, PAAF1, FBXW7, WDR74, FNIP1, MTA2, ULK4, TIMM23B, ZCCHC4, CALD1,
TPCN2, PSMD11, SDHAP3, IPO11, YJU2B, ABCA1, NARS1, LRP3, PPP4R3A, SAPCD1, NSD2, LMAN2L, L3MBTL4, GADD45A, KDM5A, AHSA2P, ERCC6L2, EDRF1, NEMF, SNX13, ABAT, PHC1P1, NADK2, WDR33, ZDHHC21,
MRPS2, BPHL, SNURF, ASAP2, CLINT1, DIXDC1, TELO2, PAK6, MIR6834, DNAJC5, VPS16, SAMD10, NBR2, CAMSAP3, VARS1, SAMTOR, MAVS, SHANK2, NDUFS2, AP5Z1, MFSD11, AGO1, DERA, MSH5-SAPCD1, CRELD2,
BAZ2A, ABCA2, KANSL2, NPC1L1, POMGNT1, PPP4R3B, KDM4A, EVC, PTTG1IP, BRICD5, CLN3, M6PR, TSPAN14, NBPF15, CHD2, RAD9A, SENP5, U2AF1L4, WWOX, POLE2, ALG12, PTPN23, PRRC2A, TMEM198, ROBO1,
RPS6KC1, TRIM52-AS1, HDHD2, SCART1, HSPA12A, RHBDL1, KIF11, MIR194-2HG, CNKSR3, MARK2, NSMCE4A, APPL2, DYNC1I2, ERGIC3, ZFAND2A, MAST3, ZC3H4, IL17RE, IRX3, RELA, RNF138, SLC35D1, GABRE, SMG1, CAPN12,
FBXL19, PGAP6, MAN1B1, IGDCC3, XNDC1N-ZNF705EP-ALG1L9P, ACSF2, TASOR2, SEPHS1, RECQL4, PAPOLA, ADD3, ANKRD23, SCYL1, FAM135A, AQR, HNF4A, ZNF251, MVD, NOSIP, RBM14, MBIP, SELENOW, PRH1, ATG2A, NECAP2,
ASMTL-AS1, RALGAPA1, TRADD, BAX, GOLGA2P10, NFKB2, MORF4L2, RRP1, SYMPK, KATNIP, BICD2, TAMALIN, HNRNPLL, SLC25A13, HIPK2, SYDE1, PIGN, SAFB2, GUK1, JAG1, MLLT10, TVP23C, SLC30A7, P3H3, PHF2,
ETV5, SLC66A1, WDR91, UBFD1, MBD6, TIMMDC1, EXOC3L4, SLCO4A1, SHANK3, ECPAS, SLC39A13, FBXO44, TMEM63A, HTT, MRPL46, UBE2O, CDIP1, ODF2, MIR638, FXYD1, STARD9, CYP2W1, CARM1, ING5, PHYKPL,
SLC16A1-AS1, EVPL, MIR3064, ITIH1, MRPL53, BBS1, CDK5RAP1, GHDC, ZNF789, TCOF1, SRCIN1, NOC2L, ADK, ZFR, AGBL3, TPD52L2, RFX7, TRAF2, FASN, CCNY, RDH13, FOXRED2, USP10, KDM7A, NSUN2,
UTP6, NEIL1, LRRC45, NOTUM, MOSMO, CASK, SCRN2, PLEKHG6, IVNS1ABP, PRSS53, METTL3, DCXR, MYL5, FBRS, NEDD8-MDP1, LSP1P5, PFKFB4, SRSF4, DOT1L, LTBP3, TACC3, MTIF2, COBLL1, SLC35F6, TAP2,
RRP9, CCAR1, CLK1, NDUFA7, TSEN54, SCRN1, GRK2, PHC2, ZFHX2-AS1, CLPTM1L, GTPBP3, NDUFS8, BTBD19, POLR1B, ARHGEF39, PRPF4, ZPR1, MRPL4, KLHDC4, EARS2, RRP12, GOLGA2P5, AARSD1, AP3B1, ESYT2,
C1QTNF3, ASPM, D2HGDH, TRAF4, DTL, ABI2, PCBP4, DISC1, ETFA, TPP2, ARAP1, CS, ABCB6, MSH3, TUBGCP5, HMGCR, POLE, UBE3A, EIF2B1, POLDIP3, TRA2A, TKFC, SNHG20, FRG1CP, HPD,
PSMC3IP, P4HB, BUD23, SLC20A1, NAE1, ZFP91, STAG3L2, MLXIPL, WWP2, PRODH2, POLA2, NIT1, ORC6, DNPEP, SERPINE1, NBPF20, USP4, IFT88, RAB3GAP1, ARFIP2, ZNF189, GRPEL1, TRAPPC12, HNRNPA3P6, ACOT9,
RAPGEFL1, NPIPA6, ABCC10, PGM3, ARFGEF1, SLC44A5, NPRL2, MIER1, SUGP2, CCDC150, PUS7, ATXN2, CLK3, EML6, CIAO1, COCH, HGH1, RBBP4, TAS2R14, WIPI2, GATAD2A, TRAPPC1, GCLC, LIG3, PKD1,
ATRN, GYS1, SESTD1, AHCTF1, HNRNPA2B1, UHRF1, SEH1L, MYO6, AOPEP, GALNT10, ZNF142, TEX10, PRKY, LINC03009, TRIM28, CHM, SLC37A4, STMN3, RMND1, MTOR, TESK1, CYP4F3, PTPRF, MYO5B, OGT,
CTNNA1, PSME3IP1, TNPO3, METTL22, KIAA1217, LTV1, IFT172, ANKRD11, TGIF2-RAB5IF, ZWINT, PLSCR4, CZIB, NRBP1, E2F4, PYGL, TPRA1, WDR36, TNS2, GFOD3P, EIPR1, RAB17, EMC8, PARGP1, SNX14, SHKBP1,
NUBPL, DYNC1LI2, PKMYT1, NEDD4L, TRIM71, ANKHD1-EIF4EBP3, ZFX, CRYZL2P, SART1, ILRUN, GCKR, GRK6, CIAO3, EEF2K, QDPR, NVL, POLR2H, HHEX, VPS13B, SOX13, TRAPPC2L, SND1, PCOLCE, ZNF695, NSUN5P1,
AKNAD1, OS9, STXBP5, AK2, TBC1D10B, MED6, KYAT3, NBPF11, TBC1D8, NAA35, CCDC14, LAP3, BRD9, DIABLO, AKAP8, RTKN, ARHGAP17, XPC, EPN2, COX11, TEDC2, DNM2, HIF1AN, PHIP, CSPP1,
COL7A1, VWCE, TAF1C, PIK3R2, DNMT1, IL17RB, NKIRAS2, ZNF266, CHCHD7, CARD9, MDM4, LAMA5, VARS2, RBBP6, TMEM161B, SHMT2, CPNE1, RAB1B, PRPF3, MAGED2, UFD1, NPEPL1, LRRFIP1, SIRT1, HNRNPUL2,
SLC39A14, PDS5B, AREL1, RFWD3, LETM1, SEMA6B, FBXO41, NUDT22, GARNL3, DDX39A, PGGHG, SMURF1, FBXO28, CFLAR, NME3, RPS6, MTMR3, C1orf159, ZMYM3, LMNB1, EIF3A, PHC3, ATAD2B, PARP3, ACACA,
PNPLA6, DPY19L4, VAC14, AFG3L2, ZNF513, THOC2, RECQL5, MTUS1, PTBP2, VPS13C, KIAA1586, ANO9, TRIM10, ARID1A, RICTOR, VWA8, TMEM41B, TFB1M, DDX23, EP400P1, SLC75A1, STAT6, SFXN4, FHIP1B, SLC38A6,
ZNF544, SEC61A1, ALG9, TRMT44, DAZAP1, E4F1, MSH5, SLC13A5, RPS9, ZNF274, FCHSD2, LARP4B, FTSJ1, SEC22C, IL32, ZNF235, TAB1, RNF167, DICER1, QARS1, CARD8, PSMC5, TBP, ZNF276, TEAD4,
FAN1, DDA1, MINK1, R3HDM4, MYSM1, STK39, ITIH3, USP39, SETX, VASP, ACOX1, IGF1R, TNS1, TMX2, NT5C, PACSIN3, TSC2, NCOA3, TRAPPC8, NFKBIL1, SULT1A1, ITPK1, CAB39, NDST1, DNAJC7,
HPN, PTPRN2, EHBP1L1, MMS22L, C2CD2L, STXBP3, ADGRG6, GMPPA, ZNF202, TM7SF2, APTX, PLCXD1, TNFRSF1A, F7, DNA2, NCDN, DGAT1, QPCTL, TAF1, CRAT, CROCCP2, ARHGAP26, TRIM56, SPRED2, RNF207,
PRPF8, ANKRD39, CSDE1, STK16, MDH2, RALGDS, ATP13A1, CREBBP, AARS1, WDR75, UBR4, ZNF592, TTC3, UBXN11, EIF4G1, RSAD1, PLXNA1, MTA1, TRRAP, NBPF9, MFSD12, ALDH2, TRIM37, XRRA1, FBXO9,
PSMA1, ANKHD1, LMTK3, TBC1D5, XPO1, MERTK, FOXJ3, GPANK1, SYNE3, RCOR3, KAT2A, FLNB, DNAJC2, FBXL21P, KIAA0319L, STRN4, VPS26C, HNRNPK, ELMOD3, TPR, NDUFA13, TRAPPC14, STAG1, VPS52, NAP1L4,
PSME2P1, PRRC2B, RPL41, EFCAB13-DT, VGLL4, SEC24C, ITGB5, RC3H1, GPT, TUBGCP3, GINS1, DBNL, MAP3K10, CENPM, INAVA, HMGXB3, DUS3L, TRIM11, ETS2, ARGLU1, WNK2, SNAPC4, TUBGCP2, SORL1, TEP1,
ZNF407, FARS2, ETV4, GIPC1, MIGA2, BCKDK, FAM204A, ARMH4, CTSB, ELP5, LGR4, HNRNPU, HSP90B1, STX6, BABAM1, USP3, TRAF7, AKT2, NDUFAF3, CRYZL2P-SEC16B, ZFYVE27, USP33, SAMD4A, CMIP, RNF31,
EIF2B4, PYCR1, SH3PXD2A, HPS1, EIF3I, CARS1, COG5, TMPO, SMAD3, TEAD2, PHKG2, SLC6A11, HYOU1, WNK4, ZNF207, USP9Y, ACOT7, EDC4, BSDC1, USP11, LIME1, INTS2, UNC93A, CENPV, U2SURP,
NUP107, HERC2, ZNF316, ADCK5, COBL, TMEM181, STX16-NPEPL1, KYAT1, ZSCAN25, VMA12, TIMM23B-AGAP6, DCTN5, ZFP90, UBE3C, ARMC10, USP45, ZNF655, MAPKBP1, AGGF1, ZNF721, MEX3C, CERS4, IPO9, DLG5, LAMTOR4,
DCTN1, ZC3H18, GPI, SMYD3, IRF9, AFDN-DT, MRFAP1, TOMM70, ZBTB40, TCF12, PGPEP1, BRF1, ZHX1-C8orf76, QTMAN, KCTD3, ATE1, NSUN6, USP32, SARS2, TMEM86B, PPP1R12A, FYRD1, CHCHD6, A1BG, GGCX,
IMMP2L, ACAT2, KIF1B, SLC38A5, NCBP3, SERINC5, AMN, MED25, DHX15, POMP, PSMD13, PHB2, DKC1, ARFGEF2, GABPB1-AS1, ETFB, DTX2P1, LAMB1, CYC1, DTX2P1-UPK3BP1-PMS2P11, MACROD1, LDLRAP1, ADAMTSL4, PPP1R21, SIRT7,
GPATCH3, ALDOA, MECR, PPIP5K2, TSNARE1, CDR2, KCTD5, NKTR, VPS36, HADHB, MAP3K11, NCOR2, LRP1, MGRN1, MAP4K3-DT, COG1, GLYR1, PFAS, DDHD2, CHTF18, MATN3, SARNP, ANKS1A, ZNF875, GUSB,
MKLN1, NT5DC3, BAG6, LIMD1, EXOC2, PLD1, MLX, FOXK1, C2orf68, SPOP, ESS2, HNRNPC, TRIM33, SHTN1, CBLB, PSMA3-AS1, PATJ, MRRF, ARHGEF10L, MYH9, APBB2, TNFRSF12A, ANKRD52, PANK2, FXYD6-FXYD2,
FRG1HP, SEMA4G, PECR, MEAF6, TCTN3, ARIH2, COMMD7, SLCO2B1, DFFA, PTPRG, ASL, FAM120B, CEP250, EPN1, WDR11, DGKQ, RAC3, C1RL-AS1, PRKDC, PPAN-P2RY11, FLOT2, MYO5C, ARHGEF25, ACSS2, ADCY6,
ZCCHC17, GIT2, PMF1, PTK7, ZNF780B, HCN3, SLC37A3, FBXW8, SMURF2P1, WASF2, GUSBP18, HDAC1, SLC17A9, PUF60, RB1CC1, FN3KRP, NLGN2, PHF19, VPS53, PDCD11, LINC01473, LINC01089, ECI1, MNMIP1, PIM3,
LONP1, TACC1, WDR4, SLC12A4, SUGT1, BCKDHB, GPATCH8, SYTL1, FNTB, SHARPIN, ZNF195, GUSBP11, PLCB3, ZNF318, FAM120A, GNPAT, DHX34, NSFL1C, MFN2, TPM2, PRMT7, PPP3CB, DMTF1, PLEKHB2, USP47,
HEATR1, SS18L1, CDC73, SLC38A11, ZNF780A, TRPM7, KHNYN, PRDX6, ZNF652, HEATR6, PPP2R1B, ZNF106, TGOLN2, ITPR1, LTBR, FANCL, TAF1B, GMDS-DT, GRK3, STAU1, SNAPC3, SLC38A7, IFFO1, FADS1, APOL2,
FKBP11, PCID2, TMEM161A, RCN3, ITFG2, AIG1, NEK3, ECD, ZBTB20, ARHGAP27, DEPDC1B, PDIA5, ALAD, PPP1R9B, RRP1B, INPPL1, FERMT2, KIFC3, TRMT13, SMC5, KMT2D, NEK8, PTPN4, TMEM14B, GPC6,
TRAPPC3, ZZEF1, WRN, CLCC1, DQX1, UVSSA, MTHFD1, PLCG1, XYLB, ALDH4A1, BCAR3-AS1, SPRED1, P4HA2, DDX56, GTF3C3, ZFP91-CNTF, PEX6, LINC01572, UROD, TBC1D22B, REXO1, KIF7, BCL9L, MAGI1, CHFR,
NHERF1, ZKSCAN1, MTSS1, SUPT20H, STAT2, PAN2, HSD3B7, JMJD4, NOXA1, FASTK, SLC4A7, CHURC1-FNTB, MED15, RNF34, PIP4K2B, SEMA7A, INPP4A, RBPMS, ASMTL, RPS6KL1, DUS1L, RAVER1, SHPRH, LPCAT1, RABEPK,
APMAP, DPH1, SEC31B, GRWD1, NOL6, MAN2A2, UTP4, PAXBP1, TIMELESS, ABCD4, VIL1, PRPF18, ESRRA, SYNE2, PKD1P5, CCT6A, ELF1, CTSA, RAD23B, BST2, PDK1, CEP72, DHX33, ANKRD10, TM2D1,
LIG1, PFDN6, ROCK1, YIPF4, USP37, HACL2, PALMD, SNAP47, ARID4B, RANBP10, NELFCD, IKBKE, TROAP, ASPSCR1, RARA, LRMDA, ZNF496, TICRR, SPAG4, TDP2, ENOPH1, GDPD5, RAD51D, KSR1, NCOA4,
PLD5P1, PRPF38A, PHLDB1, TCTA, PUM1, SLC33A2, RHBDF2, TSEN2, LONP2, LTB4R2, TBL1X, CIAO2B, IQGAP2, ZDHHC17, TSLIG3A, PEPD, FAF2, PNN, FRYL, TCHP, CTPS1, HSD17B11, RNPEPL1, DNAH1, NABP1,
GSTO1, TMEM208, PTPN12, ACBD3, PHF12, HIBADH, ELMO2, DPYSL2, ZNF548, TMEM132A, PPM1D, PLXND1, SH3GL1, ZMPSTE24, CHAF1A, ARID2, FADS3, TMEM134, SPG11, APEH, MAP2K7, L3HYPDH, MON2, GOLPH3L, LDB1,
TXNDC11, SYNJ2, STK40, EPB41L4A-AS1, SPECC1L, EIF6, NCAPD3, GPR157, USP40, MARCHF6, CCT2, SBF1, TMEM150A, FMC1-LUC7L2, TOMM40, RAD23A, SLC4A2, THOC6, SPATA20, TMEM276, PPIH, TFAP4, GOPC, TCEA1, THOC1,
FAM162A, PMS1, PLEKHM1P1, KHDC4, HNRNPA1, ITPA, SLC22A3, CAPNS1, ACTR8, GAS5, SH3TC1, YLPM1, ZDHHC16, ARHGEF40, MSL1, INTS7, HECTD4, ZNF500, RBFOX2, SMC4, DIP2B, GPS2, RHOF, MARS1, MST1L,
ZNF791, EIF2AK2, ACLY, MAT1A, FAM234A, ATG14, PFDN5, PEX1, KDM4C, MIR6763, SREBF2, ATRX, KDM3B, FXYD2, TMEM184B, RERE, C1QTNF3-AMACR, SCAF11, CNPY2, CUL4A, RGS3, CHD6, ELOF1, SLC39A11, MVP,
DHRS11, DENND5A, TTC28, SREBF1, RNF149, DYM, ZMYND19, MAPKAPK5, DYNC2I2, GIT1, CELSR2, OTUD4, CC2D1A, CAD, SFSWAP, RNF220, ATF6B, FIP1L1, NADSYN1, LAMC1, OCIAD1, ZNF12, LAT, SNRNP200, AUP1,
WDR59, SMARCA1, CPQ, NT5DC2, QTRT2, POLH, BIRC2, OSBPL10, TMED4, NCBP2, TERT, NIN, PREB, FGFR1, ZYX, CAST, DDX54, PRKAA2, SPAG7, FANCG, CA5A, SLC16A3, ERMP1, PES1, PSMD14,
SANBR, SZT2, NPAS2, EVA1A, ENTPD4, TTC6, IARS1, MAP4K5, ZNF331, RABGEF1P1, THOC5, DOK4, CLK2, DGKG, DSN1, ABCD1, CHPF2, GPATCH2L, DENND11, TMEM276-ZFTRAF1, ARMC1, ZC3H14, ZCCHC2, CORO7-PAM16, BAZ1A,
GPC2, GON4L, ENTPD6, BRMS1L, NOL10, PIGG, PHGDH, NR1H3, ILF2, CEMIP2, MIR6761, ANKRD36B, CFB, ASAP1, CNOT9, PRMT1, SEC23B, CDIN1, WTIP, TRAPPC10, EZR, GRHPR, ARL6IP4, GGA1, GPAM,
CD2BP2, WNT3, KIF1C, PISD, ZNF44, MTHFD1L, TAF15, CLK4, SLC22A23, NFS1, CACTIN, FARSB, RAB5IF, SHC2, DIAPH1, CRY2, G2E3, TRIM41, HDAC7, H1-4, DIDO1, COQ9, SSBP4, WDHD1, FOXN3,
SNTB1, ILK, HOOK1, DBH-AS1, A1CF, IL4R, BRD2, NUDT13, DDX46, TOLLIP, FLAD1, MED28, TBCK, ARID4A, BET1L, TIMM44, CP, MIR6824, TATDN2, PPP2R1A, LINC01348, ZNF121, DPY19L3, ZNF664, SKIC8,
EXOSC10, VMA22, CCNL2, TMEM131L, ENOSF1, CLEC3B, ZNF687, TBL3, PPIL4, MVK, CYBC1, GRAMD1A, SNRPA, KNOP1, POLR1C, DCAF4, INTS11, QTRT1, NUDT5, MAGED1, ESRP2, ARPC4, UNK, POLR3A, MTMR14,
JAK3, FAM193B, SCAND2P, C20orf204, DNAJA3, COG2, MAST2, ENO2, AKAP10, IVD, KIF22, AHCY, AUH, XPNPEP1, SART3, EIF5B, RSRP1, NDRG1, NFX1, C1QBP, TK2, MAP4K2, HEATR5B, ENTR1, SEPTIN6,
STAG3L5P, STK11, ZBTB4, MORC2, ELAC2, FIRRE, EZH1, PPP6R1, ZC3HC1, AFF1, AP1G2, ANAPC4, ARHGEF12, CASKIN1, ATL2, IRF3, SCAF1, KANSL1, ACSF3, EIF4A2, MLH1, FDXR, NPTN, UBE2D3, RABL2B,
PRDM11, MAP2K1, ENTPD7, NEURL4, TLE3, DCTN2, AGAP1, FBXL8, PSMC6, SDHAP4, BMS1P4-AGAP5, POU2AF3, CYTH1, ELP1, AMD1, TBKBP1, PNPT1, UBL5, CHD1, PRKRIP1, PSME4, ZNF516, CARHSP1, ACTL6A, TRIO,
DMKN, LINC-PINT, LINC01226, WDR73, FBLN1, DIAPH3, CCDC137, UBA7, ACTR1B, GTF2F1, CCDC50, MLH3, MCM7, RPAP1, PLIN2, HTRA2, DNTTIP1, SBF2, ZNF24, MAN2B1, TINF2, LINC00174, AURKB, ANGPTL8, VPS39,
SRBD1, NUP155, UAP1L1, SUN2, GIGYF2, PPP2R3C, DDX5, EXOSC8, MICAL1, RILPL1, TM9SF3, OGG1, UBR3, RPS13, CSNK2A1, CDC25B, UBE2M, HDGF, WWC1, TTLL4, ATG16L2, PSMC3, TFE3, WDR35, KIFC2,
EIF4ENIF1, LSG1, NAB2, SNHG4, PPAT, BAIAP2, PTDSS2, BCL7C, OSBPL7, ZNF91, SPICE1, ARMC9, SCLY, BAIAP2L2, SMIM7, KLF6, PDCD6-AHRR, COG7, XRN1, ZNRF3, LINC01002, CREB3L2, FADS2, SFXN3, DEAF1,
TRIB3, PVRIG2P, TRUB2, TASP1, MLLT1, UBR5, CHERP, DTYMK, NRBP2, NR1H2, KNTC1, TTC5, FAM3B, SRPRA, HERPUD1, TAF8, CLDN15, CDC45, DCAF6, CNTNAP1, SLC5A6, SMCHD1, CTNNBIP1, UBXN7, RMND5B,
ANAPC7, PPP1R9A, SMOC1, RFNG, PPP1R12C, FAM91A1, SMO, NPIPB4, PSMD2, WBP2, ABCC1, SPHK1, NF1, AKAP17A, SNHG17, NAGK, ZC3H3, SOS1, S100PBP, EEF1E1-BLOC1S5, RAB15, ANKS3, FAM13B, TOP3B, SLC6A8,
SETD1B, ASCC2, MRPL9, BAZ1B, ABCC6, CCDC162P, MAGOHB, GOLGA4, NELFB, AP1G1, FUOM, RIPK4, LNX2, TBC1D22A, HDAC10, PKM, RABL6, RABGEF1, TNFRSF14, UBR2, PDPR2P, TUB, MST1, GUSBP1, AP2M1,
IRGQ, COL2A1, SLC35F5, AEBP2, PIF1, PGAP1, LRCH4, INTS1, TYW5, TEAD3, FAAH, PRPSAP1, STK26, PPM1F, MCMBP, HEXIM2, LAMTOR1, LRSAM1, LEMD2, SRSF6, CCNB1IP1, NR2F6, TMEM120B, SLC25A10, COP1,
PPAN, USP21, MCM10, CSAD, CUL9, PJA2, KCTD21-AS1, POLRMT, C2, PNKD, INF2, DDX31, POLR3H, CREB1, CDK9, BDH1, DELE1, ERCC3, BCL2L2-PABPN1, PLCD3, PRC1, CCDC40, ZNF326, POMT1, CALCOCO1,
RBMX, VPS37C, CARS2, VPS9D1, ERI3, TTLL5, RFX5, WDFY3, RBSN, AGPAT3, TRMT11, TANGO6, CHMP2A, TSPEAR-AS1, CBX2, OLA1, TNKS, HECTD1, SCRIB, PPP6R2, DDX52, HDGFL2, GANAB, CCT4, MED13L,
SMARCD2, LLGL1, INO80, ARRB1, USP36, PLEKHG4, VCPKMT, PLXNB1, CERS6, ZDHHC4, AXIN1, GAS2, ZNF444, ABLIM1, IGF2BP1, SDAD1, PICK1, TNS3, PPIG, ECHDC2, PRXL2B, NMT2, PCGF3, RNF121, MAMDC4,
DDC, TLN1, PLD3, RHBDD3, AJM1, CYB5B, GPR107, ACOT8, ARID1B, ANKRD13C, SMURF2, CCDC144NL-AS1, EZH2, AGTPBP1, MRPL38, CCDC93, INO80B, PABPC1L, TMEM43, IRAK1, IDH3G, EEF1D, ATP13A3, TAFAZZIN, UBXN4,
CPSF7, HACD2, FBXW9, BSCL2, ANPEP, TACC2, SRSF7, RNU1-136P, TRPV1, DNAJB6, PIK3C3, GRAMD4, MYO18A, NFIA, P3H4, PGBD1, PKD1P3, EXOC7, NR1I2, PPME1, AURKAIP1, ALDH16A1, ESPL1, MELK, MIR6852,
MTR, CNOT2, ARRB2, CHMP3, ZWILCH, ZNF731P, GBF1, ANXA4, PKP4, MRGBP, ATG4B, PPOX, FAF1, CYP21A1P, TARBP1, KDM2B, CBX4, ANXA6, CXXC1, PDHB, KPNA4, NR2C1, GSDMD, EHBP1, ARHGDIA,
MTHFD2L, MXD3, ATN1, LMO7, ZNF767P, ZNHIT6, NCOA5, POMT2, CERS5, USP31, STAT3, LPIN2, OTUB1, CIAPIN1, RCBTB1, SMOX, GFPT1, RBM26, MAPK13, PHF14, MYPOP, MATR3, ENPP3, TONSL, ACP6,
AHSA1, C19orf25, YJEFN3, BCL6, NCOA2, IMP4, CCDC12, CDK18, LSS, PATZ1, CSNK2B, PITPNM2, CSE1L, AP2A1, PSME2, STRIP2, DAPK1, AP3S2, MCM3AP, ZNF649, DDX42, ITFG1, KLHDC3, RELN, DLAT,
TMEM259, MED1, GSAP, TMEM138, TEPSIN, RALGAPA2, SLC39A4, GRINA, WDR18, PRPF6, SPG7, FAM229A, FAM114A1, SRGAP2, GLG1, CERT1, ABHD14A-ACY1, NPM2, IQGAP1, TPTEP2-CSNK1E, SCAP, SMAD2, DPH2, CTNNBL1, SFPQ,
MXD4, EDF1, MIR6823, SKI, ACAD11, ARFGAP2, KIF12, SKIC3, AGPAT1, TRAIP, SURF6, UBA5, CIRSR, ZNF133, RHPN2, EIF2D, ACBD6, STRN3, ABHD15-AS1, LRP4, UIMC1, IGSF1, ZBTB38, YIPF3, CENPA,
SAFB, ACYP2, AGXT, KLC2, RNF123, EMC2, SRC, ACY1, INSR, NPIPA1, EEF1E1, EML4, ABCB4, FMNL2, ZSWIM8, TRIP12, MAPK14, BARD1, CMTR1, KDM3A, PIEZO2, CASP8, HEMK1, ERO1A, ABCC6P1,
PRPF39, ZCCHC14, MYL6B, LNCAROD, RPS6KB2, AGO3, RAD54L2, PTPRM, MED23, RAB14, NCAPH2, ANKRD13D, STK10, TUBG1, GSK3A, NR6A1, CKB, TYMS, BMS1P20, PXMP2, SMARCC1, DYNC2I1
